microRNA set: ACACACU
Species: Rattus norvegicus
Database: miEAA, miRBase Seed family mature

microRNAs (1):
- rno-miR-3571
